Organism: Homo sapiens
Source: ChEA3 tissue library, other lower GI
Content: genes co-expressed with the factor in samples of this tissue

Co-expressed genes (300):
RAB42P1, CNN2P8, RP11-598O8.1, PABPC1P9, OR7E41P, CKS1BP6, RP11-33A14.3, CLUHP6, RP4-781L3.1, RP11-334A14.2, HNRNPA3P1, MRGPRE, ALG1L7P, RAC1P5, RP11-347C12.12, RP11-488L18.3, RP11-402G3.4, PVALB, RPL21P119, HNRNPA1P22, RP11-777J24.1, GS1-309P15.4, KCNG2, AC068522.4, KRT37,
AC021016.7, FEM1AP2, BMPR1AP2, RPS26P11, RPSAP54, RP11-405A12.1, UBBP3, RP11-20I23.1, RPS3P6, TMPRSS11GP, RP11-10D7.5, RP3-514P16.1, S100Z, TEX22, CTB-47B11.1, TUBB2BP1, RP11-20O24.4, AC004076.9, ATP13A5, TMEM121B, RPL23AP83, PPIAP6, MTCL3, TPI1P4, PRM3,
AC073410.1, CTD-2061E19.1, RP11-290H9.2, CDH4, DIO3, ZDHHC19, C2CD4C, EEF1GP2, KRTAP5-8, AC090958.1, RPSAP46, ZSCAN12P1, FAUP1, NXPH3, SYNDIG1, RP11-378G13.2, SPDYE11, ZNF415P1, RP11-203L2.3, CTC-458A3.1, RP11-115D7.3, NCAPGP1, BNIP3P1, MAG, MXRA5Y,
RPS26P47, POU4F3, SERPINE3, GALR3, RP11-813P10.2, RP11-14C10.2, CA15P2, RP11-544A12.5, FTH1P20, AC105052.1, EEF1GP4, F8A2, NPM1P21, ACTG1P21, ABHD16B, RPS4XP2, CD207, PCDH8, ARHGAP40, PDF, GMPSP1, SUMO2P10, FAM222A, RPS8P10, RP11-439E19.6,
RP11-712B9.5, RPL7P46, TTBK1, SEPTIN7P9, RP11-229A12.2, SRRM5, RP11-7F17.1, RP11-307I14.2, CTD-2021A8.3, RHOXF2B, RP11-157F20.1, CTD-2017C7.3, TRBV28, RPS7P3, PSMC1P10, GAPDHP71, MAP1LC3B2, AC005086.2, AC002056.3, EIF3IP1, SPDYE20P, AC009245.3, FAM241B, RHEBP1, BEX2,
CNN2P1, HSP90AA6P, CCN5, FAM53A, ZNF75BP, RPS7P7, TRIM62, CTD-2501B8.1, FBXO39, EEF1A1P28, AC005086.3, MIA-RAB4B, HNRNPA1P50, CTD-2008P7.5, SAXO1, TIMM8AP1, RPS4XP17, TNIP3, AC004840.8, PLEKHN1, RP11-983G14.3, AC005336.5, RPS3AP15, RPS17P5, GAPDHP69,
ADGRF2P, RSPO1, RP11-552F3.12, LRFN1, RPS18P13, INSL3, CD300C, RPL21P11, NACAP8, AC023283.1, RP11-529F4.1, MTCO3P11, LRRC10, LEP, TP53TG3, FZD9, NT5M, RPL3P10, LOXHD1, C17orf107, ST20-MTHFS, SOX8, PLD6, TSPAN32, RP1-40G4P.1,
RBPJL, RP11-715J22.1, RP11-340I6.6, RP11-388M20.7, DPYSL4, MYO18A, CNOT6LP1, ZNF628, ACTRT3, GTF2IRD1P1, RP11-57C19.2, CACNA1B, YWHAZP2, UBIAD1, RP11-538P18.1, RP11-535M15.2, FOXD2, AC004967.7, EEF1A1P1, RPS2P24, ADAM11, TMEM132D, SLC6A13, RPL29P19, RP11-343H5.4,
RP11-93O17.2, RPL3P9, ZIK1P1, RP11-112N19.1, H2BC20P, ASIC2, PRSS50, TNXA, ARC, RPL3P3, SLC66A1, GPX1P1, HSD17B1, UBE2SP1, DMRTC2, IPO4, C19orf12, TSKS, LLNLR-304A6.2, NPM2, LARP4P, TMEM255B, RP4-756H11.5, UPF3AP3, PCGF2,
CRABP1, RGS10, TMEM121, RPL5P34, RPL5P8, SARDH, SPATA31C2, KRT18P9, KCNA7, RPS13P2, SNAP29, AP002381.2, AB019441.29, RLN1, RP11-473P24.2, FCRLB, RBP7, TOR1A, SLC25A21, RPL22P18, GRIN2D, FBLL1, RPL34P6, RP1-47A17.1, THAP8,
RP11-570G20.1, PNMA8B, ILF2P1, MMEL1, CHMP6, GPER1, CCDC157, SNORC, TEAD4, C9orf50, DPF3, ATF5, UBE2CP3, AC118758.1, RPRD2, RP11-405L18.4, MRPL45, RP11-12M9.4, GOLGA6L3P, SMARCAL1, PGBD5, ZNF79, MTND5P10, TAS2R18P, PIANP,
AC083899.1, ARAF, EIF4A1P13, LIN7B, UCN2, PLCD4, SNTA1, RP11-278L15.6, FMO9P, PTDSS2, SLC25A1P5, TWIST2, MAP1LC3C, AL645728.1, NPIPB7, RAB33A, NDUFAB1, CYB561D1, AC004386.4, KCNK15, RP11-393N4.2, MDS2, MUSTN1, RP11-79L9.2, CNOT3

Transcription factor: NPAS1 (neuronal PAS domain protein 1)
